negative regulation of respiratory burst involved in inflammatory response
Sus scrofa, Gene Ontology annotations

Any process that decreases the rate, frequency or extent of a phase of elevated metabolic activity, during which oxygen consumption increases made as a defense response ; this leads to the production, by an NADH dependent system, of hydrogen peroxide (H2O2), superoxide anions and hydroxyl radicals.

Identifier: GO:0060266
Parent terms: is a negative regulation of immune effector process; is a negative regulation of innate immune response; is a negative regulation of inflammatory response; is a negative regulation of multicellular organismal process; is a regulation of respiratory burst involved in inflammatory response; is a negative regulation of respiratory burst; is a regulation of cell development
Regulates: negatively regulates respiratory burst involved in inflammatory response
Aspect: biological process
Evidence codes: IEA electronic annotation

Genes annotated directly (1):
- INS (insulin): involved in, IEA
